Organism: Rattus norvegicus
Source: Reactome, Enrichment Map gene sets
Note: members projected from human orthologs

Genes (21):
ENSRNOG00000062927, ENSRNOG00000066901, H2ab2, H2ac10, H2ac18, H2ac4, H2aj, H2ax, H2az2, H2bc1, H2bc12, H2bc27, H3c15, H3f3b, H4c1, Hist1h2bc, Hist1h2bo, Hist1h2bq, Mapk3, Mbd2, Ubtf

Pathway: RNA Polymerase I Promoter Opening
Identifier: 10183941
